Candida glabrata
Homo sapiens, Enrichr library Rare Diseases AutoRIF ARCHS4 Predictions

Set type: genes associated with a disease
Resource: https://amp.pharm.mssm.edu/geneshot/

Genes (200):
SLC25A47, CD163, C4A, SELENOP, MGAT1, CYP4A11, EPHX1, C2, HNMT, TMEM176A, POR, PSAP, ACSM5, CEBPB, NR1H4, CD68, SAA4, ABCD1, HP, FGG, UROC1, ORM1, CFHR2, DPYS, AKR1C4,
C1QC, BCL3, OSGIN1, CYP27A1, CYP2C9, SERPINF2, HGFAC, PON1, ICAM1, RAB7B, LILRB2, SERPINC1, EHD1, MAN2B1, CTSB, APOH, CCR5, VTN, CFB, FGL1, TMBIM1, FGB, SLC39A14, ABCB4, PILRA,
C9, F11, ADORA2A, TNFAIP2, PLGLB2, XXBAC-BPG116M5.17, SLCO1B1, ARG1, PFKFB3, KNG1, MMP19, GLYCTK, AFM, CCRL2, HAO2, MAT1A, ANGPTL3, ADH1A, SERPINA1, CYP2C8, APCS, SPSB1, GK, IFNGR2, GJB1,
HPD, ASL, IL1RN, AGT, PLG, FLVCR2, CREG1, ARHGEF10L, EMILIN2, ALDH4A1, LILRB4, SLC22A1, CTSZ, BHMT2, FGA, IL27, FTL, ACSL1, RP5-966M1.6, C4BPA, FCGRT, MTND4P20, SIRPA, SLC15A3, HPN,
G6PC1, CD14, PAH, C8A, F13B, ORM2, SLC2A2, UGT2B4, SERPIND1, NPL, CYP2D6, RP4-608O15.3, ADH1C, HAO1, UGT2B7, SEC16B, F9, AMPD3, GPR84, DHX58, PROC, CYP4F2, ITIH4, GYS2, CYP8B1,
AMBP, FMO3, A1CF, IRAK2, IER3, INSIG1, LAMP1, TAT, FTCD, CFHR4, HPX, OTC, PCK1, F7, INHBC, VNN1, NUCB1, PRODH2, MST1, APOC4-APOC2, APOC3, CFHR5, SERPINA4, BAAT, LRG1,
CYP2E1, ITIH1, CFHR3, IL13RA1, SIGLEC1, ACOX2, ITIH3, ZC3H12A, PLAUR, AGXT, C8B, C6, HGD, ASGR2, TOM1, NR1I2, PCK2, SDS, ADH6, NAT2, SPHK1, RNF19B, APOF, UGT1A4, APOA5,
ALB, C5, HSD17B6, GRN, APOC1, SLC22A7, CPB2, ABCB11, NINJ1, ABCG8, C3P1, ADH4, HEXB, ANG, MBL2, TNIP1, TDO2, TICAM1, AGXT2, UGT2B10, SLC38A3, F2, SQOR, APOC2, HPR
